Organism: Homo sapiens
Source: Harmonizome dataset TISSUES Text-mining Tissue Protein Expression Evidence Scores
Set type: tissue
Association: protein-tissue associations from automated text-mining of biomedical literature
Measurement: association by text-mining

Genes (1643):
ABCB1 CALCOCO2 CASP3 SI TP53 OCLN CDH1 BAX TJP1 TOP1 TYMS AKT1 CCND1 ANXA5 PTGS2 MUC2 TNFSF10 CDKN1A BIRC5 ABCG2 PARP1 CASP8 CXCL8 TNF CLDN1
ABCC3 CDX2 EGFR CASP9 HRAS CLDN7 IL1B SLC15A1 HNF4A BCL2L1 JUN ABCC2 KRAS FURIN NPC1L1 CYP3A4 MRPS7 DPP4 CDK2 NRAS CA7 CLDN4 VDR MMP7 CHEK1
APOB NQO1 SRC CCNB1 FN1 MMP2 CDK4 ALPI TFF3 CD44 TYMP ALPG NFKBIA ALPP ALPL HDAC9 PROM1 MMP9 MUC1 SLC11A2 H2AX LCT NTS PPARG ODC1
NR1I2 SLC36A1 UGT1A1 GSTA1 SYNE1 PIGR HNF1A CTNNB1 CFTR MUC5B CEACAM5 UGT1A6 TNFRSF10B APC MTOR SLC35A2 CDX1 XIAP TF CYP1A1 FTH1 FASLG CDK1 VIP SLC16A1
ALB ICAM1 GSTA2 STAT3 NOX1 INS SLCO2B1 SLC10A2 GSTA4 FTL LPA CCL20 GSTA3 EPCAM UGT1A10 CDC25C UGT1A9 TLR5 B3GAT2 SMAD4 UGT1A8 CAT PCNA TGFB1 TFRC
C19orf48P CEACAM1 NR1H4 VEGFA MUC3A CA9 SELE MLH1 RAC1 HIF1A RAC3 GPX2 MAPK8 SLC2A2 DIABLO PPIG HEPH HSPA4 LOX IGHV3-30 ERBB2 CSN1S1 MTTP AURKB AXIN1
TLR4 DEFB4A AHR ENPP7 IGF1R CEACAM6 APOA1 MYLK UGT1A7 GAST UGT1A5 HSP90AA1 LTF GSTP1 CCKBR LGALS7 TOB1 SOD2 CASP7 MSH2 ANPEP UGT1A4 ABCC4 CAV1 MET
HDAC1 UGT1A3 PXN AIFM1 IFNA1 ZHX2 H3-7 SLC26A3 STAT1 IL6 H3-3B H3-3A MAPK3 ABCA1 NTSR1 MAPK14 EIF2AK3 MYC IGF1 FLT1 CYBRD1 GSK3B SLC46A1 SLC5A6 FOS
PTEN CLDN3 ABCC1 DNMT1 ZBTB10 PCSK6 CDC42 PTPA TNFRSF1A DNTT SREBF2 MCRIP2 KDR CRYZ PCSK7 RGS19 ZEB1 DNMT3B TRPV6 CD55 PPARA TSPO APOA4 MYLK3 TLR2
SLC25A26 KLF4 GPX1 CDKN1B LGR5 F2RL1 LEF1 GPX4 SLC40A1 DNAH8 NHERF2 SLCO1B3 MARVELD2 NOXA1 GLB1 AK6 CTNND1 UPP1 CD79A MVP DECR1 FADD TCN2 FABP6 RBP2
CDC25A MGMT SRSF1 PBK TFF2 CSK HNF1B GAPDH FABP2 S100G JUP GSTT2 SAT1 ATM IL2 SLC22A1 GATA6 CD86 GSTT2B ITGA2 HMGCR PLAU RHAG DPYD SLC19A3
ACTB AKR1B1 CDKN2A GPX5 MX1 BCL2 CXCL10 TOLLIP ACTG1 SLC2A1 SLC2A5 BIRC7 ERBB3 AREG SCARB1 STX3 IGFBP2 HAMP RNGTT TAP1 TJP2 HMOX1 CXCR4 NHERF1 BSG
CEL NR1I3 MIR145 KRT18 IRF1 F2 SULT1A1 ST6GAL1 SLC6A6 SP1 CSE1L CDK6 BCL2L11 KHSRP STAT6 TJP3 ENDOG MGAT5 TXN ITGB4 RELA ANG CDH17 SLC9A3 EZR
ALOX5 SLC39A4 RB1 SLC19A2 TERT TXNRD1 PTPN13 SULT1A4 MUC4 FMNL2 PIK3CA TNS4 ERCC1 IGF2 FOLR1 ESR2 ATF3 TOP3A NFIB SELENOS PTGER4 BECN1 APOC3 MYO5B GSTM2
SEBOX XAF1 CHKA HGF UGT2B7 NOS2 GDF15 WNT3A SLC30A5 SLFN12 IL4 SLCO1A2 CBL SENP2 PLK1 CBS IL1A APAF1 LAP3 ITGA9 RXRA HDAC2 GRPR CCL2 LY96
MUC12 FASN ESR1 TIAM1 DUT SOAT2 NFIA TRMT9B PDCL2 GPR35 LGALS4 SLC5A11 MAP4 CCND3 CYP24A1 NOD2 PRDX5 PTPN12 NFIC DTX1 NFIX BIRC2 TFF1 PRODH SLC23A1
SST ST14 MS4A12 IGFBP7 ABCG8 KEAP1 AXIN2 ITGB1 LGALS3 LALBA TNIK PSMC6 CALM3 CALM2 CBLIF IGFBP6 CHPF CDH22 LEP SLCO1B1 CALM1 ITGB6 AKR1C1 IL17C IKBKB
STX2 HPGD DHFR BBC3 LAMP1 ILK PDCD4 NFE2L2 CLDN8 IL13 CD24 NR3C1 ABCG5 XBP1 PDZK1 JAK2 CYP27B1 TIMP1 FPGS CYP1A2 ACSL5 KRT20 SLC60A2 ELANE GRP
MIR21 ST3GAL1 STX1A CD4 UCK1 DDIT3 UCKL1 HPGDS FGF19 TFIP11 ATF4 PRKDC F11R TK1 MMP10 PRDX1 TLR3 TIMP2 MUC17 ADHFE1 PTPRD SLC30A1 BIRC3 CARD17P CD58
SULT1A3 DACH1 CXCL12 SLC16A5 MAPK9 LTBR CASR OSGIN2 FSCN1 MSH6 SMUG1 IFNB1 RARB FUT3 KRT8 EGR1 EEA1 AKR1B10 SLC39A1 ACTA1 HSPD1 PTPN11 PHB2 FGF7 MYD88
CRB3 SMAD2 UCK2 LRRC25 NOXO1 IGFBP3 HFE ANXA2 SPINK1 HDAC3 MIR221 VCAM1 HK2 CTSD PLS1 EIF4EBP1 MUC6 BCL9L GSTA5 HAS3 CSF2 SOCS3 F3 SLC1A5 ADRA2A
ETS1 ATP7A TNFRSF12A ANAPC10 MDM2 M6PR POR MGAM PAOX PRF1 PPARD SLC34A2 SARS1 WEE1 KRT23 MEP1A MAN1A1 LPAR2 S100A4 DCK CLIC1 CERS6 JUND ST8SIA2 FBXO17
XRCC6 XPO1 MIR22 CAMP TNFRSF10A SNAI1 CASP2 IFNGR1 AQP3 CYP2D7 HINT1 PNLIP CDCP1 H4C3 H4C2 H4C1 H4C6 H4C5 H4C4 H4C12 H4C11 H4C9 H4C8 H4C15 H4C14
H4C13 H4C16 VCL DNAJB7 CYP2D6 SLC25A16 HLA-A CGN SYMPK IGFBP4 SESN1 NHERF4 GADD45A CANX CDH2 AMD1 P2RY2 DKK1 CREB1 CDC25B HSP90B1 CASP4 HPSE MAPT FGF2
GUCY2C AKR1C2 CCNB1IP1 MAP7 TMEM8B NKD2 BUB1B KLF5 STARD7 UGT2B4 DLC1 RPUSD2 MAP2 RHOB CTSB IL32 VEGFC HDAC11 SNX1 CES1 EPHB2 EIF4E ENSA BCL9 ATP8B1
TLR9 ACE2 MSN SLC6A4 FXYD3 FOLR2 ST3GAL3 ITGB8 HBA1 TGM2 AKR1C4 RNASEH2A MIR133B CD82 SLC31A1 CLEC19A GSR RPS6KB1 SYTL5 SUMF2 YWHAE RUNX3 SMPD1 SSUH2 FCGRT
WNT5A NMT1 TGFB2 PI3 ITGAL TSPAN8 MFGE8 HBA2 ROCK1 NCAM1 NUAK1 IER5L ABCC13 TCF7L2 CXCL1 SNAP23 PMS2 PCSK9 MMP1 FZD10 SLC52A3 GUSB NOTCH1 SLC26A6 PAK1
GPR39 GLI1 ITGB7 HMGA2 KCNN4 MTDH GATA5 HPD RAD51 SPN USF1 MX2 PRKAR2B AURKA PTPN1 B2M CXADR PUF60 CDK15 PLCG1 SELP SLC27A4 SPINT1 MARVELD3 MYO18B
SULT1C2 USF2 LAMP2 TCN1 ARHGEF1 DUOX1 GLS ENC1 CLDN5 C2orf68 SLC30A4 ADSL STC1 TRPV5 CASP6 ATG16L1 SIRT1 GCG ANAPC5 GLI2 COL18A1 PLAAT2 PGLYRP3 LTB4R HSD17B6
FRAT1 EIF2S1 GPLD1 ATR CBR3 ANGPTL4 HECA ACE NDUFA13 AKT2 GAL3ST2 MIR192 RDX PITRM1 LRRC24 KIAA0753 BNIP3 MAP3K20 PTK2 POU2AF3 BBS9 LGALS9 HSPA9 TNS1 LGALS1
GCSH FEM1B NPR1 CHST5 RIPK1 NUCLEOLIN TP53TG3 KRT19 FHL2 PCCA SAP30BP IFNA2 HSD11B2 WNT1 TMSB4X RAB8A TM7SF3 IL22RA1 STXBP2 IP6K3 PCBP4 BMI1 GOT2 FOXM1 TYRO3
SPHK1 MT2A CES2 ABCB4 HNRNPM FAM161B CHFR SP4 HDAC8 RGPD1 CHRDL1 CYP2C9 PKM APOA2 SDC2 MIR32 INSR REL RNH1 SELENOH EEF1A1 KLK14 HBEGF CCR6 CLDN2
LYZ ELAVL1 BIK ING1 FUT2 TFB1M DUOX2 NOTO POF1B ARSH MFAP3L GLS2 DEFB1 ADCY2 ITGA6 CILK1 CDK7 FLOT1 SCNN1A PKN1 CAPZA1 ADA CEACAM7 ATF2 CNR1
XAGE1B COLCA1 POU2AF2 PPP2CA NR0B2 CYP2B6 CCNE1 FRMPD2 ELMO3 RAB22A SLC5A1 CD46 FAM133A RPL29 DR1 SLC16A4 ROCK1P1 ATP2C1 ODAD3 CYP1B1 GPR162 GART SERPINB1 FUT1 TMPRSS4
PLA2G1B TOX SLC15A4 SULT2A1 ITGAV RPTOR CXCR1 SUMO1 ARL3 NFKBIE MST1 CP TTYH2 HDGF IL10 B4GALNT2 SIAH1 IMP3 MAP1LC3B CEMIP ASCL2 SELL PATJ PLG CPA1
TRIM41 STON1 MAP3K21 CCNB2 YES1 GATA4 DYRK1B SPP1 TNC NDRG1 IQGAP1 HSF1 MLKL CA4 UBN1 CTSS SDCBP2 CSGALNACT1 PPP1R12A EPHB4 IL15 HMGB1 SOX2 BAK1 SAMD14
TNFRSF9 GRB2 SENP1 IPCEF1 CXCR2 CASK PYGB DPY19L1 PYGL SPANXB1 THBS1 RAB6A TKT IRAK2 UMPS SLC10A3 GIPC2 AFAP1L2 TNFRSF1B PTP4A3 SEC23IP UGT2B15 TUBA1A REPS1 CHI3L1
PYGM FGFR2 GAA TFB2M TNFRSF6B FUBP1 RNASE1 TOP2B ITGA1 ABCG1 SLCO6A1 SLC22A3 PPP1R15A CIAPIN1 NBPF10 DHDH BRD8 CD80 POLI MAEL PTHLH LDLR OLFM4 PRAG1 RNASET2
LMNB1 ONECUT1 P4HB CD320 TPT1 RIPK3 CTRL CYP2C19 C3 SLC43A2 NDUFC2 CD63 CADM1 AKR1C3 HGS SDHAF2 SLC22A8 FGF1 ATG5 PYY NANOG CLPP ERVW-1 RELB RNF26
RETNLB MRE11 SLC52A1 PTGS1 LIN28B MSH3 SMO USP5 GTSE1 CFLAR SCNN1G YPEL3 KDM3A YBX3 ASCC3 CYP2C8 CDKN2B LASP1 THSD1 ZNF148 WNT2B CALB1 H3-4 IFNG PTGDR
DSG2 DVL1 ST3GAL4 PAK4 KDM4B YBX1 MGAT3 SGK1 ATG7 DEFA6 ATIC APOE IFT38 SMAD3 SREBF1 RHOA FGFR3 CCNG2 ACTN4 APOBEC1 NOCT SFRP2 ZDHHC9 CYTH2 KLRK1
ENO1 CCK HLA-B CD59 ADAM19 OGT ATF6 EPHA2 TEX2 DGCR8 APOL6 LTA4H TYR RAC2 NANOS1 ITGA5 CYP26A1 EEF2 MIR214 PON2 SDF4 CD226 ACTN1 JAK1 APRT
PIK3R3 DNAJB8 MYO6 LDHA ACO1 ALDH1A1 UGCG CALB2 P2RY4 HSPA1A ERN2 SFRP1 CTNNA1 SLC13A2 SMS CD34 BCKDHB UPRT SORT1 TAGLN BRCA1 REG4 MYO9A CENPF HSPA8
FAM13A BOC RBP1 TPGS2 ARHGDIB OMG PRNP AKAP12 SLC29A1 PTK6 LGALS8 RGCC TCF12 MAP2K4 TNFRSF10D SLC9A1 CDC20 TNFAIP3 MYL12A RAN SPINK4 LAMB2 GZMB NKD1 SP3
SLC16A3 CXCL9 TRIB3 CELF2 SLC6A1 SLC6A14 HMX2 PTTG1 VSIR WIF1 SFN SNX18 KAT5 BRS3 RHOBTB1 GSTM5 HSP90AB1 PON3 S100P CDC14B NUBP1 MAP2K1 MIRLET7E EPHA1 SELENOW
ITGB2 SLC15A2 C1GALT1 TMPRSS15 PALS1 IL18 MIR17 PA2G4 CALR CFB TKTL1 GPR132 ING5 ING3 ZNF703 BRAF UBE2Q1 UBE2Q2 STRADB MCRS1 BTBD3 MELK BAG3 PLEKHG6 RNF125
TAF12 SEMA4F HHIP MIR26B SUFU PGM1 OSBPL1A RAB2B PSMA5 SNCG ATP2A3 NEK2 TRAK1 TNFRSF19 LPAR5 PPP1R1C CTPS2 GPA33 SRPK1 DKK3 FHIT MAP3K1 BEST4 LPAR4 NSL1
DIS3 CHMP2A COX6B1 ZEB2 ACKR3 MIR186 CCNY CTHRC1 RAB25 SIGLEC11 RFC5 LMO7 ZBTB7A AGFG1 KHK ABCA10 MTO1 MARCKSL1 NPR2 STK3 GLI3 HDAC4 MEX3D TP73 ABCA9
GALNT1 CLEC4G ONECUT2 B4GALNT3 HEMGN LCP1 STK26 GAGE12G NEK8 RALY ABCA6 CPA5 MIER1 POLR3D ABCA5 GINS4 PTP4A1 SEPTIN1 PSMD4 DNAJC10 CUX1 VANGL1 AKT3 RARS2 SH3PXD2A
KLK6 MEPE FCGR1A FOXO4 EXTL3 ABCA8 S100A5 TIPIN RAP1B HAS2 C1GALT1C1 UBE2H TRADD ERCC3 PIK3CG PSMD10 CPSF6 ALDH4A1 CALD1 HNRNPK RGS11 SLC39A14 HLA-C CREB3L4 VAV1
GLRX3 OXA1L ST6GALNAC1 EPS8 ZBTB16 B4GALT1 SCIN ACAP1 ETV4 RPS19 RFC3 BMF TRRAP RAP2A BNIP2 VRK1 PSMB10 TBPL1 CDK20 PAGE5 RAD17 MACC1 RFC4 MIR31 SCGB1D1
PSAT1 SESN2 IL1R1 RPL39 DDX6 NNAT CPLX1 NIPSNAP3B ABCA2 GML RANGAP1 JAK3 MED17 ABCA7 MT1G NLK REPS2 JAG1 ITGA3 NBL1 MMD SCGB2A1 D2HGDH LLGL2 TWNK
B4GALNT1 COPS5 CACYBP PSMB3 KCNH6 CPLX2 DMBT1 CAB39 SOX13 NDRG2 RPS27L GPAM MIR4315-2 MIR4315-1 SATB1 IL18BP DFFB ATP1B1 CTSL NAT1 GINS2 SERPINB5 RAB2A SHF CSF2RA
PRPS2 SLC8A2 PARP2 KIF20B HDC GRIN1 H1-5 CHST14 CCT8 MYB TUB CNN1 DNAJA4 ADAMTS15 TOM1L1 HOPX TACR1 IGHA1 THAP11 ZFYVE9 ITGAX SYNJ2BP DDR1 CCNH NLRP9
RP9 GUCY2F SFRP5 NPPC PIP4K2B CAMK2N2 POU2F1 CHSY1 IL22RA2 HACD3 EHD2 RUVBL2 MCC LGALS7B MIR215 MLLT1 RNF34 FBXO44 ADAMTS18 FCGR3A PINX1 MED25 PAQR3 RANBP2 WDR83
OR10A4 E2F8 NELL2 SPANXA1 SPANXA2 EPS15 EIF3E CHSY3 TP53AIP1 PYCR1 SERTAD1 AP1M2 ST3GAL2 MYT1 ECRG4 BOK PPAN SAMD9L SRM XAGE2 FBXW11 AMBRA1 CEACAM8 SLC6A13 TEX15
AP2M1 EPB41L4A FBXL15 VCX IK VDAC1 VCX2 PCOLCE DEAF1 H3C7 H3C8 H3C4 H3C12 H3C11 H3C2 ZBTB4 HYCC1 VCX3B PASK USHBP1 CHD7 ID2 DOCK1 NEURL1 GNGT1
PLEKHO1 MED19 VCX3A GIPC3 CDC73 TNFRSF25 LYPD3 CTSA SNPH HELZ PDCD2 CEACAM3 LGMN MSI2 INSL6 NFE2L3 H3C6 DUSP10 SERPINB8 GGA2 FOXN1 NOD1 MPP3 PHLPP2 RBMX
WNT8B BATF2 RPL3 CORIN H3C3 DDX3X H3C10 HDAC10 ATP6V1C1 APCDD1 SAMD9 NME3 LEPR NME4 CAPG USH1C H3C1 PSMB4 LZTS2 ASAP1 BEST2 BTG2 SUGP1 MYRF S100A10
ITK SNAI2 SNN FUT8 PGK2 RBCK1 NCOA1 BCAR1 NAGPA RAB10 LOXL3 PROM2 FADS1 UNC5A CASP8AP2 DNA2 PRG2 C1QBP NUDCD1 LMLN LACTB PRSS1 RECQL4 MYCL FEN1
IGHMBP2 E2F3 CXXC4 PBX3 CDC7 PAK3 PPM1A CTNNA3 DIO1 TYK2 MZF1 MTA1 S100A6 DCTD LOXL4 SOX21 RPL4 MT1F ARSA GAGE12F CARD16 ADAM17 LCP2 HELT BIRC6
TNFSF15 RIN1 CYP2W1 PTGR1 PRIMA1 RALBP1 TM4SF1 GIPC1 LIN9 NUCKS1 ARPC5L PCSK1 BTN2A1 EPHA8 EIF4A1 KRTAP11-1 MMP17 ERO1A FUT5 RTEL1 KDM5A OR2AG1 FRAT2 MUC13 GYPA
MYLIP RNF112 SH3PXD2B DDX39A MIR191 COASY TLE1 ADRA2B MLF2 FZD1 SPARCL1 LRG1 SLC3A1 SLC9A8 FGFR4 GALK2 RAD9A RAD18 ZNF79 CORO1C NSD1 PCSK5 CTNNA2 RPL22 GLYAT
RTKN SELPLG ANGPT2 FABP1 PTPRB NEBL LONP1 CCDC88A NRP2 ZFP36L1 ITLN1 DLG1 FGFBP1 ST6GALNAC2 KLK2 FDX1 IGF2R PARD6A NOX5 KIF23 H2AC14 H2AC7 TUBB2A H2AC12 KIT
H2AJ OPHN1 MACROH2A2 CDH19 ANGPTL2 GOT1 CST5 ATP6AP2 HOXB6 TGFBR2 H2AC17 WNT6 HBP1 PRKG2 H2AB1 H2AB2 H2AZ2 EIF5A IP6K2 E2F4 UGT2B11 B3GNT6 H2AC11 RIPK2 ASS1
DEFB104A TP63 RXRB SLC7A6 ASNS MIR25 GRK5 H2AC8 H2AC4 EIF3F CEP55 MAGEB2 BCAT1 POLD1 CTU1 GKN1 PIM2 LCK

Gene list: colonic adenocarcinoma cell line
